Organism: Homo sapiens
Source: Human Phenotype Ontology gene annotations

Genes with this phenotype in their diseases (1):
- TGFBI (transforming growth factor beta induced): granular corneal dystrophy type I (OMIM:121900)

Phenotype: Nodular corneal dystrophy
Identifier: HP:0007827
Parent terms: is a Generalized opacification of the cornea
